keratinocyte proliferation
Homo sapiens, miEAA, miRPathDB GO Biological process mature

microRNAs (7):
- hsa-miR-181a-5p
- hsa-miR-182-5p
- hsa-miR-203a-3p
- hsa-miR-218-5p
- hsa-miR-9-3p
- hsa-miR-9-5p
- hsa-miR-96-5p
